Organism: Rattus norvegicus
Source: Alliance of Genome Resources disease annotations
Evidence codes: IEA electronic annotation

Associated genes (2):
- Pfn4 (profilin family, member 4): implicated via orthology, IEA based on PFY1 (Sce)
- Pfn1 (profilin 1): implicated via orthology, IEA based on PFN1 (Hsa)

Disease: amyotrophic lateral sclerosis type 18
An amyotrophic lateral sclerosis that has material basis in mutation in the PFN1 gene on chromosome 17.
Identifier: DOID:0060209
Synonyms: ALS18; amyotrophic lateral sclerosis 18; PFN1-RELATED CONDITION
Parent terms: is a amyotrophic lateral sclerosis
